Organism: Mus musculus
Source: DIANA-TarBase v9

Targets supported by HITS-CLIP (16):
Anp32b, Calm1, Cdcp1, Chd7, Ehd2, Ercc6l, Fkbp1a, Gxylt1, Metap1, Pim1, Rab3a, Rnf44, Rreb1, Tgfbr2, Wdr26, Zfand5

microRNA: mmu-miR-466c-5p
